digestive hormone activity
Homo sapiens, Gene Ontology annotations

The action characteristic of a hormone that takes part in the digestion process.

Identifier: GO:0046659
Parent terms: is a hormone activity
Aspect: molecular function
Evidence codes: IEA electronic annotation; ISS sequence or structural similarity

Genes annotated directly (1):
- SCT (secretin): enables, ISS; IEA
